response to other organism
Sus scrofa, Gene Ontology annotations

Any process that results in a change in state or activity of a cell or an organism (in terms of movement, secretion, enzyme production, gene expression, etc.) as a result of a stimulus from another living organism.

Identifier: GO:0051707
Parent terms: is a response to external biotic stimulus; is a biological process involved in interspecies interaction between organisms
Child terms with annotated genes: response to protozoan (11); response to symbiont (2); response to virus (206); response to bacterium (327); response to fungus (17); defense response to other organism (450); detection of other organism (4)
Aspect: biological process
Further genes annotated only to more specific terms: 688
Evidence codes: IEA electronic annotation

Genes annotated directly: involved in, IEA (13):
A0A8D1IP51, BCL2L1, BCL3, FADD, IFIT1, KLRK1, PIK3CD, PTX3, TBK1, TICAM2, TRIM41, TRIM52, USP18
